Organism: Homo sapiens
Source: Harmonizome dataset MW Enzyme Metabolite Associations
Set type: metabolite
Association: protein-metabolite associations from low-throughput or high-throughput metabolomics studies
Measurement: association by data aggregation

Genes (11):
AK1 AK2 AK5 BCKDHA BCKDHB NTPCR OGDH PDHA1 PDHB THTPA TPK1

Set: Thiamine diphosphate
Link: https://www.kegg.jp/entry/C00068
